Organism: Homo sapiens
Source: Enrichr library Rummagene transcription factors
Set type: gene sets mined from supplementary tables of open-access papers
Resource: https://rummagene.com/

Genes (206):
ACBD6, ACO2, ADAMTS2, AK2, ALDH6A1, AP1S1, AP4M1, APH1A, APPL1, ARHGAP11A, ARHGAP6, ARID4A, ASXL2, ATAD2, ATAD5, ATE1, ATF5, BRME1, BRMS1L, CACNA1G, CAND1, CASP8AP2, CBX3, CCNT1, CDC25A,
CDC5L, CDC6, CDCA7, CDK1, CDT1, CLSPN, CORT, CTCF, CTDSPL2, CTNND2, DCK, DCTPP1, DMD, DNAJC5G, DNAJC9, DNMT1, E2F1, E2F3, E2F7, E2F8, EED, EFNA5, EHBP1, EPHB1, EZH2,
FANCC, FANCD2, FANCG, FBXO5, FHOD1, FIZ1, FKBP5, FLI1, FMO4, GAPDH, GEN1, GINS3, GMNN, GPN3, GPRC5B, GRIA4, GSPT1, H2AZ1, H2AZ2, H2BC13, HCN3, HIRA, HMGA1, HMGXB4, HNRNPA2B1,
HNRNPD, HNRNPR, HNRNPUL1, HOXC10, HS6ST3, ID3, IER5L, IL4I1, ILF3, ING3, IPO7, KBTBD7, KIAA0825, KLF5, KPNB1, LUC7L3, MAP3K7, MAZ, MCM2, MCM3, MCM4, MCM6, MCM7, MCM8, MCMBP,
MEPCE, MRPL40, MSH2, MSH5, MTF2, MXD3, MYH10, NASP, NELL2, NFATC2IP, NIPBL, NOLC1, NRK, NUCLEOLIN, NUFIP2, NUP62, ORC1, PAN2, PAQR4, PAX6, PBRM1, PCNA, PCSK1, PHC1, PHF13,
PHF5A, PIM1, PKMYT1, POLA1, POLD1, POLD3, POLE2, POLE4, POLR1G, POLR2A, PPM1D, PRKDC, PRP4K, PRPF38A, PRPS1, PRPS2, RANBP1, RASAL2, RAVER1, RBBP4, RBL1, RIBC1, RMI2, RPS20, RPS6KA5,
SALL1, SASS6, SERBP1, SLC25A3, SLC9A5, SLC9A7, SLCO3A1, SMAD6, SMC1A, SMC3, SMC6, SNRPD1, SOAT1, SP3, SPTB, SREK1, SRSF1, SRSF7, SSBP3, STAG1, STAG2, STK35, STMN1, STT3B, SUMO1,
SUV39H1, SYNCRIP, SYNGR4, TBX6, TFAP4, TMEM108, TMEM143, TMPO, TOPBP1, TRA2B, TRMT2A, TRMT6, TSLIG1, TYRO3, UBR7, UGGT1, UNG, USP37, VCAN, WDR62, YBX2, YTHDC1, ZBTB4, ZCCHC8, ZCWPW1,
ZNF362, ZNF367, ZNF524, ZNF607, ZNF644, ZNF687

Set: PMC7777191-pnas.2007991117.sd03.xlsx-E2F1 Q6-PROBE E2F1
Study: PMC7777191
